Organism: Homo sapiens
Source: Harmonizome dataset HuBMAP ASCT+B Annotations
Set type: cell type
Association: gene-cell type associations from curated genetic association studies
Measurement: association by various assays and literature curation

Genes (11):
CNN1, COL1A2, LGR6, PLN, TAGLN, SACK1D, DES, DCN, ACTA2, MFAP4, MYH11

Set: Respiratory system_CT1_tracheobronchial smooth muscle
Link: http://purl.obolibrary.org/obo/CL_0019019
